# protein localization to kinetochore

Organism: Bos taurus
Source: Gene Ontology annotations
Aspect: biological process
Evidence codes: IBA biological aspect of ancestor; IEA electronic annotation; ISS sequence or structural similarity

Any process in which a protein is transported to, or maintained at, the kinetochore.

Genes annotated directly (7):
- AURKB (aurora kinase B): involved in, IEA; ISS
- CDK1 (cyclin dependent kinase 1): involved in, ISS
- KNL1 (kinetochore scaffold 1): involved in, IEA; IBA
- MTBP (MDM2 binding protein): involved in, IBA
- SPDL1 (spindle apparatus coiled-coil protein 1): involved in, IEA; IBA; ISS
- ZW10 (zw10 kinetochore protein): involved in, IEA
- ZWILCH (zwilch kinetochore protein): involved in, IBA

Further genes annotated to more specific terms (1):
- KNTC1 (kinetochore associated 1)

Identifier: GO:0034501
Synonyms: protein localisation to kinetochore
Parent terms: is a protein localization to chromosome, centromeric region; is a protein localization to condensed chromosome
Child terms with annotated genes: protein localization to kinetochore involved in kinetochore assembly (1)
